# autosomal recessive cerebral arteriopathy with subcortical infarcts and leukoencephalopathy 2

Organism: Homo sapiens
Source: Rat Genome Database disease ontology annotations
Evidence codes: IAGP association of genotype and phenotype

A CADASIL characterized by alopecia, spondylosis, and progressive motor dysfunction and dementia. Onset is usually in the second or third decade that has material basis in homozygous or compound heterozygous mutation in the HTRA1 gene on chromosome 10q26.

Genes annotated directly (1):
- HTRA1 (HtrA serine peptidase 1): IAGP from ClinVar; IAGP from OMIM; IAGP from ClinVar PMID:19387015; 1 more

Identifier: DOID:0061228
Synonyms: CARASIL2; CARASIL syndrome 2; CEREBRAL AUTOSOMAL RECESSIVE ARTERIOPATHY WITH SUBCORTICAL INFARCTS AND LEUKOENCEPHALOPATHY; Cerebrovascular Disease with Thin Skin, Alopecia, and Disc Disease; Familial Young-Adult-Onset Arteriosclerotic Leukoencephalopathy with Alopecia and Lumbago without Arterial Hypertension; HTRA1-RELATED CEREBRAL SMALL VESSEL DISEASE
Parent terms: is a autosomal recessive disease; is a spinal disease; is a CADASIL; is a cerebral infarction; is a Leukoencephalopathies; is a alopecia
